Organism: Homo sapiens
Source: miEAA, miRWalk Diseases mature

microRNAs (1):
hsa-miR-222-3p

microRNA set: Plaque Atherosclerotic
